# positive regulation of protein localization to kinetochore

Organism: Aspergillus nidulans FGSC A4
Source: Gene Ontology annotations
Aspect: biological process
Evidence codes: IEA electronic annotation

Any process that activates or increases the frequency, rate or extent of protein localization to kinetochore.

Genes annotated directly (1):
- ANIA_03450 (serine/threonine protein kinase CDC7): involved in, IEA

Identifier: GO:1905342
Synonyms: positive regulation of protein localisation to kinetochore; up regulation of protein localisation to kinetochore; up regulation of protein localization to kinetochore; up-regulation of protein localisation to kinetochore; up-regulation of protein localization to kinetochore; upregulation of protein localisation to kinetochore
Parent terms: is a positive regulation of protein localization; is a regulation of protein localization to kinetochore
Regulates: positively regulates protein localization to kinetochore
